Organism: Danio rerio
Source: Gene Ontology annotations
Aspect: biological process
Evidence codes: ISS sequence or structural similarity

Genes annotated directly (1):
- dnph1 (2'-deoxynucleoside 5'-phosphate N-hydrolase 1): involved in, ISS

Further genes annotated to more specific terms (1):
prtfdc1a

GO term: nucleoside salvage
Any process which produces a nucleotide, a nucleobase linked to either beta-D-ribofuranose (ribonucleoside) or 2-deoxy-beta-D-ribofuranose (a deoxyribonucleotide), from derivatives of it without de novo synthesis.
Identifier: GO:0043174
Parent terms: is a nucleoside biosynthetic process; is a metabolic compound salvage
Child terms with annotated genes: purine ribonucleoside salvage (1)
